GO term: regulation of protein secretion
Species: Drosophila melanogaster
Database: Gene Ontology annotations
Description: Any process that modulates the frequency, rate or extent of the controlled release of a protein from a cell.
Identifier: GO:0050708
Parent terms: is a regulation of protein transport; is a regulation of secretion by cell
Regulates: regulates protein secretion
Child terms with annotated genes: negative regulation of protein secretion (4); positive regulation of protein secretion (19); regulation of insulin secretion (8); regulation of Wnt protein secretion (8)
Aspect: biological process
Evidence codes: IBA biological aspect of ancestor; IEP expression pattern; IMP mutant phenotype

Genes annotated directly (3):
- rho-5 (rhomboid-5): involved in, IBA
- sel (seele): involved in, IMP PMID:20970335
- SrpRalpha (Signal recognition particle receptor alpha): involved in, IEP PMID:8360279

Further genes annotated to more specific terms (24):
- AdipoR (Adiponectin receptor)
- Akh (Adipokinetic hormone)
- CG13409 (uncharacterized protein)
- CG32069 (uncharacterized protein)
- dor (deep orange)
- Erk7 (Extracellularly regulated kinase 7)
- Fam92 (Fam92)
- GABA-B-R2 (metabotropic GABA-B receptor subtype 2)
- Hip14 (Huntingtin-interacting protein 14)
- Hrs (Hepatocyte growth factor regulated tyrosine kinase substrate)
- JhI-21 (Juvenile hormone Inducible-21)
- mir-8 (mir-8 stem loop)
- mop (myopic)
- PICK1 (Protein interacting with C kinase 1)
- Rab1 (Rab1)
- Rab23 (Rab23)
- ru (roughoid)
- S (Star)
- sona (sol narae)
- teq (Tequila)
- tsr (twinstar)
- unc-104 (uncoordinated-104)
- Vps35 (Vacuolar protein sorting 35)
- wls (wntless)
